# MP_INCREASED_SUSCEPTIBILITY_TO_TYPE_IV_HYPERSENSITIVITY_REACTION

Organism: Mus musculus
Source: MSigDB 2026.2.Mm, Mammalian Phenotype Ontology

greater likelihood of developing an antigen-elicited cellular immune reaction that results in tissue damage, but does not require Ab participation; the response is seen at the area of contact

Members (24):
- Sbsn (suprabasin)
- Ppara (peroxisome proliferator activated receptor alpha)
- Ccr1 (C-C motif chemokine receptor 1)
- Fbn1 (fibrillin 1)
- Eif2ak2 (eukaryotic translation initiation factor 2-alpha kinase 2)
- Il20rb (interleukin 20 receptor beta)
- Foxp3 (forkhead box P3)
- Ccr5 (C-C motif chemokine receptor 5)
- Sstr4 (somatostatin receptor 4)
- Vipr2 (vasoactive intestinal peptide receptor 2)
- Tsc22d3 (TSC22 domain family, member 3)
- Gpa33 (glycoprotein A33 transmembrane)
- Ifng (interferon gamma)
- Lgals2 (lectin, galactose-binding, soluble 2)
- Mmp9 (matrix metallopeptidase 9)
- Il10 (interleukin 10)
- Pla2g2d (phospholipase A2, group IID)
- F11r (F11 receptor)
- Nlrp3 (NLR family, pyrin domain containing 3)
- Mir21a (microRNA 21a)
- Gpr34 (G protein-coupled receptor 34)
- Il27 (interleukin 27)
- Trpm7 (transient receptor potential cation channel, subfamily M, member 7)
- Flg (filaggrin)

Exact source: MP:0005617
